# TRAMIPROSATE

Organism: Homo sapiens
Source: Probes & Drugs

Targets (29):
- LMNA (lamin A/C): biochemical pActivity 5.45
- GABRA5 (gamma-aminobutyric acid type A receptor subunit alpha5): biochemical pActivity 6.52
- GABRD (gamma-aminobutyric acid type A receptor subunit delta): biochemical pActivity 6.52
- APP (amyloid beta precursor protein): antagonist, stabiliser; biochemical pActivity 4.0; drug target
- PMP22 (peripheral myelin protein 22): biochemical pActivity 4.27
- GMNN (geminin DNA replication inhibitor): biochemical pActivity 5.3
- GABRA2 (gamma-aminobutyric acid type A receptor subunit alpha2): biochemical pActivity 6.52
- GABRP (gamma-aminobutyric acid type A receptor subunit pi): biochemical pActivity 6.52
- GABRB2 (gamma-aminobutyric acid type A receptor subunit beta2): biochemical pActivity 6.52
- MAPK1 (mitogen-activated protein kinase 1): biochemical pActivity 5.1
- GABRQ (gamma-aminobutyric acid type A receptor subunit theta): biochemical pActivity 6.52
- GABRG1 (gamma-aminobutyric acid type A receptor subunit gamma1): biochemical pActivity 6.52
- GABRG2 (gamma-aminobutyric acid type A receptor subunit gamma2): biochemical pActivity 6.52
- GABRG3 (gamma-aminobutyric acid type A receptor subunit gamma3): biochemical pActivity 6.52
- GABBR1 (gamma-aminobutyric acid type B receptor subunit 1): biochemical pActivity 5.11
- GABBR2 (gamma-aminobutyric acid type B receptor subunit 2): biochemical pActivity 5.11
- TP53 (tumor protein p53): biochemical pActivity 5.2
- THPO (thrombopoietin): biochemical pActivity 4.9
- GABRE (gamma-aminobutyric acid type A receptor subunit epsilon): biochemical pActivity 6.52
- GABRA4 (gamma-aminobutyric acid type A receptor subunit alpha4): biochemical pActivity 6.52
- HBB (hemoglobin subunit beta): biochemical pActivity 5.1
- GABRA3 (gamma-aminobutyric acid type A receptor subunit alpha3): biochemical pActivity 6.52
- GABRB3 (gamma-aminobutyric acid type A receptor subunit beta3): biochemical pActivity 6.52
- GABRA6 (gamma-aminobutyric acid type A receptor subunit alpha6): biochemical pActivity 6.52
- GABRB1 (gamma-aminobutyric acid type A receptor subunit beta1): biochemical pActivity 6.52
- GABRA1 (gamma-aminobutyric acid type A receptor subunit alpha1): biochemical pActivity 6.52
- TSHR (thyroid stimulating hormone receptor): biochemical pActivity 5.2
- ALDH1A1 (aldehyde dehydrogenase 1 family member A1): biochemical pActivity 4.6
- IMPA1 (inositol monophosphatase 1): biochemical pActivity 7.5
